Organism: Rattus norvegicus
Source: Rat Genome Database disease ontology annotations
Further genes annotated only to more specific terms: 543
Evidence codes: IMP mutant phenotype; ISO sequence orthology; ISS sequence or structural similarity

Genes annotated directly (13):
- Adcy8 (adenylate cyclase 8): ISO from CTD PMID:19691954
- Ambp (alpha-1-microglobulin/bikunin precursor): ISO from CTD PMID:29987918
- Avpr1b (arginine vasopressin receptor 1B): ISO PMID:23962971
- Bdnf (brain-derived neurotrophic factor): treatment, ISO PMID:34078872
- C3 (complement C3): ISO PMID:17321106
- Dctn1 (dynactin subunit 1): ISO from CTD PMID:19136952
- Hcn1 (hyperpolarization-activated cyclic nucleotide-gated potassium channel 1): IMP PMID:22884333
- Nr3c1 (nuclear receptor subfamily 3, group C, member 1): ISO from CTD PMID:29921868
- Polg (DNA polymerase gamma, catalytic subunit): ISO PMID:16619054; ISS from MouseDO
- Rara (retinoic acid receptor, alpha): ISO PMID:19596122
- Sat1 (spermidine/spermine N1-acetyl transferase 1): ISO PMID:21152090
- Slc6a4 (solute carrier family 6 member 4): ISO from CTD PMID:19878141
- Sst (somatostatin): ISO from CTD PMID:25600109

Shown not to apply (2):
- Adcy9 (adenylate cyclase 9): no association, ISO PMID:11840511
- Avpr1b : no association, ISO PMID:23962971

Disease: mood disorder
A cognitive disorder that involves a disturbance in mood as the predominant underlying feature.
Identifier: DOID:3324
Synonyms: affective disorder; affective disorders; episodic mood disorder; mood disorders
Parent terms: is a cognitive disorder
Child terms with annotated genes: depressive disorder (453); bipolar disorder (179)
